Organism: Homo sapiens
Source: Human Reference Atlas ASCT+B tables
Organ: allen brain
References: Bakken, Trygve E et al. 2021. “Comparative Cellular Analysis of Motor Cortex in Human, Marmoset and Mouse.” Nature 598 (7879): 111–19. https://doi.org/10.1038/s41586-021-03465-8.; https://doi.org/10.1038/s41586-021-03465-8

Gene markers (4):
- ARHGAP42 (Rho GTPase activating protein 42)
- MYO5B (myosin VB)
- POSTN (periostin)
- WIF1 (Wnt inhibitory factor 1)

Cell type: Inh L2-5 PVALB RPH3AL, allen brain
Located in: Primary motor cortex
